Organism: Pseudomonas aeruginosa PAO1
Source: Gene Ontology annotations
Aspect: biological process
Evidence codes: IMP mutant phenotype

Genes annotated directly (1):
- recG (ATP-dependent DNA helicase RecG): involved in, IMP PMID:10913087

GO term: cellular response to UV
Any process that results in a change in state or activity of a cell (in terms of movement, secretion, enzyme production, gene expression, etc.) as a result of an ultraviolet radiation (UV light) stimulus. Ultraviolet radiation is electromagnetic radiation with a wavelength in the range of 10 to 380 nanometers.
Identifier: GO:0034644
Synonyms: cellular response to ultraviolet light stimulus; cellular response to ultraviolet radiation stimulus; cellular response to UV light stimulus; cellular response to UV radiation stimulus
Parent terms: is a response to UV; is a cellular response to light stimulus
